Organism: Rattus norvegicus
Source: Rat Genome Database disease ontology annotations
Evidence codes: ISO sequence orthology

Genes annotated directly (1):
- Tp53 (tumor protein p53): ISO from OMIM; ISO from ClinVar PMID:10411893

Disease: Bone Marrow Failure Syndrome 5
Identifier: DOID:9003535
Synonyms: BMFS5
Parent terms: is a Congenital Bone Marrow Failure Syndromes
